# Pim-1/2 kinase inhibitor 1

Organism: Homo sapiens
Source: Probes & Drugs

Targets (4):
- PHKA2 (phosphorylase kinase regulatory subunit alpha 2): biochemical pActivity 4.4
- RAB9A (RAB9A, member RAS oncogene family): biochemical pActivity 5.5
- DYRK1A (dual specificity tyrosine phosphorylation regulated kinase 1A): biochemical pActivity 6.5
- NPC1 (NPC intracellular cholesterol transporter 1): biochemical pActivity 5.55
